GO0045723 positive regulation of fatty acid biosynthetic process
Mus musculus, miEAA, miRWalk GO mature

microRNAs (1):
mmu-miR-541-5p
